GO term: long-chain fatty-acyl-CoA metabolic process
Species: Gallus gallus
Database: Gene Ontology annotations
Description: The chemical reactions and pathways involving long-chain fatty-acyl-CoAs, any derivative of coenzyme A in which the sulfhydryl group is in a thioester linkage with a long-chain fatty-acyl group. A long-chain fatty acid has an aliphatic tail containing 13 to 22 carbons.
Identifier: GO:0035336
Synonyms: long-chain fatty acyl CoA metabolic process; long-chain fatty acyl-CoA metabolism
Parent terms: is a fatty-acyl-CoA metabolic process
Child terms with annotated genes: long-chain fatty-acyl-CoA biosynthetic process (6); long-chain fatty-acyl-CoA catabolic process (1)
Aspect: biological process
Evidence codes: IBA biological aspect of ancestor; IEA electronic annotation

Genes annotated directly (4):
- DGAT2 (diacylglycerol O-acyltransferase 2): involved in, IEA
- ACSL4 (acyl-CoA synthetase long chain family member 4): involved in, IBA
- ACSL3 (acyl-CoA synthetase long chain family member 3): involved in, IBA
- FAR1 (fatty acyl-CoA reductase 1): involved in, IBA; IEA

Further genes annotated to more specific terms (7):
- ACSL5 (acyl-CoA synthetase long-chain family member 5)
- ACSL6 (acyl-CoA synthetase long-chain family member 6)
- ACOT7 (acyl-CoA thioesterase 7)
- ELOVL7 (ELOVL fatty acid elongase 7)
- ACSL1 (acyl-CoA synthetase long-chain family member 1)
- ELOVL6 (ELOVL fatty acid elongase 6)
- ELOVL4 (ELOVL fatty acid elongase 4)
